Organism: Homo sapiens
Source: DoRothEA
Confidence scale: A (highest, curated) to E (lowest, predicted from motifs or co-expression)

Confidence C, positive mode of regulation (11):
ARID5B CEMIP2 FMN1 FNDC3B IL1R1 IQGAP1 OSBPL8 SERINC5 TET3 USP32 VAV3

Transcription factor: ZNF217 (zinc finger protein 217)
